Organism: Rattus norvegicus
Source: Gene Ontology annotations
Aspect: biological process
Evidence codes: IEA electronic annotation; ISO sequence orthology

Genes annotated directly (5):
- Cfl1 (cofilin 1): involved in, IEA; ISO
- Igf2r (insulin-like growth factor 2 receptor): involved in, IEA
- Paip1 (poly(A) binding protein interacting protein 1): involved in, IEA
- Ppib (peptidylprolyl isomerase B): involved in, IEA; ISO
- Zdhhc20 (zDHHC palmitoyltransferase 20): involved in, IEA

Genes annotated directly: involved in, ISO (6):
Csf1r, Apoe, Anxa2, Pc, Cav2, Ifng

Further genes annotated to more specific terms (22):
Snw1, Ctdp1, Vapb, Vapa, Ep300, Taf11, Ythdc2, Zfp639, Stom, Tfap4, Haus8l2, Sp1, Hpn, Smarcb1, Ccnt1, Cdk9, Zfyve1, Tbc1d20, Pik3c3, Hspa8, Smarca4, Chd1

GO term: host-mediated activation of viral process
A process in which a host organism initiates, promotes, or enhances the normal execution of a biological process being mediated by a virus with which it is infected.
Identifier: GO:0044794
Synonyms: positive regulation by host of viral process
Parent terms: is a host-mediated perturbation of viral process
Child terms with annotated genes: host-mediated activation of viral transcription (13); host-mediated activation of viral genome replication (10)
